Organism: Canis lupus familiaris
Source: Gene Ontology annotations
Aspect: biological process
Evidence codes: IBA biological aspect of ancestor; IEA electronic annotation

Genes annotated directly (2):
- ADH5 (alcohol dehydrogenase 5 (class III), chi polypeptide): involved in, IEA; IBA
- ADH4 (alcohol dehydrogenase 4 (class II), pi polypeptide): involved in, IBA; IEA

Genes annotated directly: involved in, IEA (4):
- A0A8I3PNC6
- A0A8I3PX46
- A0A8I3RVG4
- ESD (esterase D)

GO term: formaldehyde catabolic process
The chemical reactions and pathways resulting in the breakdown of formaldehyde (methanal, H2C=O), the simplest aldehyde.
Identifier: GO:0046294
Synonyms: formaldehyde breakdown; formaldehyde catabolism; formaldehyde degradation; methanal catabolic process; methanal catabolism
Parent terms: is a small molecule catabolic process; is a aldehyde catabolic process; is a formaldehyde metabolic process; is a cellular detoxification of aldehyde
